Organism: Canis lupus familiaris
Source: Gene Ontology annotations
Aspect: molecular function
Evidence codes: IBA biological aspect of ancestor; IEA electronic annotation

Genes annotated directly (1):
- PIKFYVE (phosphoinositide kinase, FYVE-type zinc finger containing): enables, IBA; IEA

GO term: 1-phosphatidylinositol-5-kinase activity
Catalysis of the reaction: a 1-phosphatidyl-1D-myo-inositol + ATP = a 1-phosphatidyl-1D-myo-inositol 5-phosphate + ADP + H+.
Identifier: GO:0052810
Synonyms: 1-phosphatidylinositol 5-kinase activity
Parent terms: is a phosphatidylinositol kinase activity
